Organism: Homo sapiens
Source: Enrichr library Rare Diseases AutoRIF ARCHS4 Predictions
Set type: genes associated with a disease
Resource: https://amp.pharm.mssm.edu/geneshot/

Genes (200):
COBL, GLYCTK, PLGLB2, C3P1, LDHD, CPB2, SLCO1B1, SLC22A7, HGFAC, HPR, ORM2, SERPINA7, C9, C4A, ALDH4A1, APOC4-APOC2, SERPINA4, ASGR1, TDO2, CFHR5, HAO2, HRG, GJB1, ADH1C, SLC2A2,
MTARC2, BOK, ACSM2A, HSD17B6, GLUD1, CRAT, TMBIM1, OGDHL, PCYT2, SLC39A14, SHMT1, ORM1, ACOX2, FMO3, SLC22A1, ANGPTL3, GYS2, UGT2B10, LAMP1, CYP4A11, ALDH1L1, PROC, AGXT, ACOT12, TMEM63B,
ACSM5, UGT1A3, PC, FGL1, RP4-608O15.3, ITIH2, SERPING1, HPD, ADIPOR2, MBL2, CYP2C9, APOA2, VTN, CLUH, ARG1, CYP2E1, TMT1A, ABCB11, ITIH4, MTND4P20, ATRN, UROC1, CES1, SDS, CYP2A6,
TJP2, ABCB4, FGG, PLG, PON1, AKR1C4, APCS, SERPINC1, MST1, PCK2, C4B, SLC25A47, SERPINA11, AGFG2, EPHX1, BAAT, SAA4, GC, ASGR2, F2, PCSK6, CFHR2, C4BPA, ANG, APOC2,
P4HB, NUCB1, C6, CYP2D6, C3, DPYS, ALB, UGT2B4, RRBP1, MLXIPL, TP53INP2, ADH1A, CYP4A22, PAH, HAO1, GRINA, NR1I2, C5, CERS2, C8A, MST1P2, APOC1, ARHGEF10L, MYRF, BCL2L2,
ABCG8, F7, F5, MAOB, FTCD, PROS1, CFHR4, NOMO1, CYP8B1, HNF4A, SERPINF2, UGT2B7, NFE2L1, C2orf72, HPX, G6PC1, SERPINA1, RGN, CYP2C8, TMPRSS6, CDC42BPB, NOMO2, KNG1, ITIH1, MINK1,
A1CF, HGD, PLEKHM2, NR1H4, AFM, APOC3, F11, AMBP, RBP4, TF, SERPIND1, UGT1A4, CFI, FGB, F9, ILRUN, POR, APOH, EHHADH, NAGLU, FGA, PRODH2, SELENOP, CDK18, AOX1,
AGT, CFHR3, F12, SLC38A3, CYP27A1, ADH4, BHMT2, APOA5, INHBC, C2, ACSM2B, GNMT, HPN, KIF1C, CLPTM1, MAT1A, RP5-966M1.6, ITIH3, F13B, AGXT2, ADH6, HP, SEC16B, CFB, C8B

Gene set: Phenylketonuria
